Gene group: General transcription factor ii a complex - germline specific variant (TFIIA-S2)
Species: Drosophila melanogaster
Database: FlyBase gene groups
Identifier: FBgg0001824
Parent terms: subgroup of Transcription factor ii a (TFIIA)

Members (2):
- TfIIA-L (Transcription factor IIA L)
- TfIIA-S-2 (TfIIA-S-2)
